# interleukin-9 binding

Organism: Macaca mulatta
Source: Gene Ontology annotations
Aspect: molecular function
Evidence codes: IBA biological aspect of ancestor

Binding to interleukin-9.

Genes annotated directly (1):
- IL9R (interleukin 9 receptor): enables, IBA

Identifier: GO:0019983
Synonyms: IL-9 binding
Parent terms: is a growth factor binding; is a cytokine binding
